# pentose metabolic process

Organism: Sus scrofa
Source: Gene Ontology annotations
Aspect: biological process
Evidence codes: IBA biological aspect of ancestor

The chemical reactions and pathways involving a pentose, any monosaccharide with a chain of five carbon atoms in the molecule.

Genes annotated directly (1):
- FGGY (FGGY carbohydrate kinase domain containing): involved in, IBA

Further genes annotated to more specific terms (8):
RPIA, UXS1, OTOG, RBKS, CBR2, XYLB, OTOGL, DCXR

Identifier: GO:0019321
Synonyms: pentose metabolism
Parent terms: is a monosaccharide metabolic process
Child terms with annotated genes: xylulose metabolic process (3); D-ribose metabolic process (2); pentose catabolic process (1); arabinose metabolic process (2); D-xylose metabolic process (2)
